Organism: Homo sapiens
Source: Enrichr library Jensen COMPARTMENTS
Set type: proteins located in a subcellular compartment
Resource: http://compartments.jensenlab.org/

Genes (13):
ACTR8 INO80 TFPT INO80E RUVBL1 MCRS1 UCHL5 INO80B RUVBL2 YY1 INO80C ACTL6A NFRKB

Gene set: Ino80 complex
